Organism: Homo sapiens
Source: ChEA3 tissue library, osteoblast
Content: genes co-expressed with the factor in samples of this tissue

Co-expressed genes (300):
SEMA4B, GGT1, PTGS1, ELFN2, WNT11, FGFR1, RP11-903H12.5, NBL1, TSKS, ZNF395, TSHZ1, RAB20, MMP19, ADSS1, ANPEP, HLA-J, HLA-G, TSKU, PLIN2, OR1Q1, ANG, STK35, DUX4L16, MYO18A, OR1J4,
CGB2, SLC16A2, PTGR3, KCNQ3, OR1J2, MAPK13, RALGDS, CDA, APH1B, PFKFB4, F3, ALOX15B, IL33, MZB1, KLHL26, ELL2, SERPING1, NDRG1, KAT6B, PGRMC1, CTB-60B18.10, RP11-441M10.1, STC1, PARM1, OFD1P5Y,
FAM13A, RET, LHB, ERGIC1, PCOLCE2, N4BP3, DGAT2, ERO1A, PFKFB3, RP6-186E3.1, RHCG, MMP10, SPAG4, KCTD11, TREM1, ADPRHL1, MTND2P19, IGFBP3, IL13RA2, SNX33, FRMPD4, ISM2, LCE3D, CA9, PTPRH,
NTS, SLCO4A1, DLX4, CRLF1, RP1-229K20.5, KISS1R, NT5E, C2orf72, PDE4C, SLC6A4, SLC25A42, CREG2, EFL1, CAMKK1, EIF4EP4, RPS12P26, HILPDA, ATG9B, NTF4, SMIM10L2A, ALK, PPP1R3G, OR2H2, AGPAT4, CH17-13I23.2,
CST8, PDE4B, SPINT4, ANGPTL4, ZP1, SLAMF9, IGSF9B, SRGAP1, CTB-60B18.17, CTB-60B18.15, ASCL2, CTB-60B18.22, DLK1, SFTPD, GRIA1, SYNGR3, KCNA7, FGA, FGL2, MUC13, SLC6A8, NPTX1, RP11-155G14.5, CASKIN1, IGLON5,
CPA6, ITPR1, PRKY, PLAT, TIMP3, GFRA2, A4GALT, ENO2, CTB-60B18.6, SLC2A5, NMNAT2, EEF1A2, PRELP, FIBCD1, OR4D6, TPBG, DUSP1, RP11-474D14.2, PRR32, ADRA2B, LINC03040, GJC2, CD68, PTPN22, DLX3,
DHRS9, AC007967.2, H6PD, RAB40A, RPL17P50, HMOX1, WFIKKN1, TEK, TPBGL, KRT33B, DNMBP, CMYA5, MXI1, CABIN1, CGB3, EPOR, PGF, DUX4L45, KRT8P20, MTCO3P10, MTCYBP5, OR4G2P, OR4Q1P, OR5H15, OR5L1,
OR8B4, LHFPL7, NYAP1, MCHR1, RIMKLA, KCNC4, APLN, COL22A1, LPCAT1, MNMIP1, ATP2A3, IFNE, MTCO1P47, RPS15AP32, HSD3B7, PLA2G2A, OR4C46, ACOT11, GPR146, AQP10, C10orf90, KRT18P56, RP11-432I13.6, OSCAR, BNIP3,
EFNA3, RNF24, NKAIN1P1, STAC, GPI, GBE1, BAIAP3, ATP1A3, ATP8B3, RP11-491H9.4, LRRC8C, CA12, IL17RC, LXN, LOX, DEPP1, TMEM114, LRRC10B, CCT6P4, ICAM5, LY6K, GABBR2, TTTY25P, PPP1R14C, ANKRD2,
OR10J7P, CLEC4GP1, FNTAP1, KRTAP10-5, MTND4P1, OR10D5P, OR10U1P, RP11-322A17.3, CFAP20DC, DAW1, ISLR, SYT7, CHIAP1, MT3, SLC12A7, FAM162A, ADAMTSL4, AKR7A2P1, KIAA2013, OR51C4P, RP11-813B8.1, COXFA4L2, ADGRL4, FAM43B, CLDN14,
AKR7A3, CD55, DNAJB2, CTC-280C13.1, GYS1, ALDOC, CDY1, GPAT3, HTR5A, LLPHP1, RP11-686N4.1, TSPY2, PLOD2, ALDH3B1, AC008694.3, CPOX, UNKL, DUX4L47, PAQR9, RP11-304F15.5, CCDC184, BRD7P6, PKP3, GNRH1, SYTL3,
SERPINE1, TMED4, SLC16A1, SDAD1P4, CGB7, FBLN7, APBB1IP, DDX41, KRTAP10-9, ASPH, PARP3, RAB40C, RPL12P34, FGF2, WNT2, BICDL2, SRD5A3, PODXL, FGF11, KNDC1, ADTRP, SLC16A3, TAS1R1, PRR29, FAM234B

Transcription factor: PRDM1 (PR/SET domain 1)
